Disease: holoprosencephaly 14
Species: Homo sapiens
Database: GenCC gene-disease validity submissions
Identifier: MONDO:0030886

Genes (1):
- PLCH1 (phospholipase C eta 1): strong (autosomal recessive, Labcorp Genetics (formerly Invitae)) PMID:33820834; limited (autosomal recessive, G2P) PMID:33820834; moderate (autosomal recessive, PanelApp Australia) PMID:33820834
